Organism: Homo sapiens
Source: DSigDB
Evidence: approved drug, PubChem bioassay activity

Targets (18):
- HTR2A (5-hydroxytryptamine receptor 2A): IC50 0.24 uM
- CYP3A4 (cytochrome P450 family 3 subfamily A member 4): Potency 2.5119 uM; Potency 5.0119 uM
- DRD3 (dopamine receptor D3): IC50 1.21 uM
- CHRM4 (cholinergic receptor muscarinic 4): IC50 0.00295 uM
- HTR2C (5-hydroxytryptamine receptor 2C): IC50 0.468 uM
- CYP19A1 (cytochrome P450 family 19 subfamily A member 1): Potency 29.8493 uM
- CHRM5 (cholinergic receptor muscarinic 5): IC50 0.00238 uM
- CYP1A2 (cytochrome P450 family 1 subfamily A member 2)
- KCNH2 (potassium voltage-gated channel subfamily H member 2): IC50 20.5909 uM
- CHRM1 (cholinergic receptor muscarinic 1): IC50 0.00346 uM
- CHRM2 (cholinergic receptor muscarinic 2): IC50 0.046 uM
- HTR2B (5-hydroxytryptamine receptor 2B): IC50 1.301 uM
- HRH2 (histamine receptor H2): IC50 1.625 uM
- HTR6 (5-hydroxytryptamine receptor 6): IC50 3.065 uM
- DRD1 (dopamine receptor D1): Potency 14.1254 uM
- CYP2D6 (cytochrome P450 family 2 subfamily D member 6 (gene/pseudogene)): Potency 5.0119 uM; Potency 7.9433 uM
- SIGMAR1 (sigma receptor chaperone 1): IC50 0.00489 uM
- CHRM3 (cholinergic receptor muscarinic 3): IC50 0.00438 uM

Compound: dicyclomine
